Organism: Danio rerio
Source: Alliance of Genome Resources curated wild-type expression
Aspect: zebrafish anatomy

Genes expressed here (1):
- sox9a (SRY-box transcription factor 9a): (Larval:Days 7-13, RNA in situ) PMID:17948314

Structure: hypural 5
Dorsal-most hypural, that supports the upper lobe of the caudal fin.
Identifier: ZFA:0001564
Parent terms: is a hypural
